# Hyperinsulinism due to glutamodehydrogenase deficiency

Organism: Homo sapiens
Source: Enrichr library Rare Diseases GeneRIF ARCHS4 Predictions
Set type: genes associated with a disease
Resource: https://www.ncbi.nlm.nih.gov/gene/about-generif

Genes (200):
GPT, AGT, UGT2B4, CYP2C18, SERPIND1, C4A, SLC38A3, RBP4, ITIH4, A1CF, APOC4-APOC2, SEC16B, C8B, RETSAT, UGT2B10, CPB2, CYP27A1, ABCC6, EPHX1, ITIH1, DPYS, SDS, C1RL, ADH4, GYS2,
PRODH2, RP5-966M1.6, PAH, FMO5, APOH, TM4SF5, TMPRSS6, CES1, PON1, ACSM5, OTC, ARG1, TF, NUCB1, AOX1, LRG1, A2M, PROC, C8A, AGPAT2, F2, SERPINF1, SLCO1B1, ASL, CFHR2,
TMEM37, TDO2, ALDH4A1, SLC39A14, F7, PC, PCK1, TMBIM1, ORM2, UGT1A4, KNG1, AMBP, TMEM176A, ADH1B, SLC22A7, MGAT1, SERPINA7, FGL1, CYP2D6, HAO1, CFB, F12, SERPINA5, HGD, ANG,
APOC2, ADH1A, GJB1, CYP4A11, FMO3, SELENOP, CEBPA, APOC3, GPD1, C3, AGXT, MTND4P20, RP11-903H12.5, SLC28A1, TMEM127, F5, C1S, HAO2, FGA, MAT1A, ARHGEF10L, FGB, ADH1C, ACSL1, ABCB4,
C3P1, SAA4, C9, ANGPTL3, MBL2, ACSS2, ADH6, ACAA1, H6PD, GLYCTK, C2, HPN, F11, MTARC2, CFH, CYP2E1, RRBP1, NR1H4, IL13RA1, APOC1, CFI, PLGLB2, SERPINA4, GLYAT, BHMT2,
APCS, HNMT, UGT2B7, SLC22A1, TGOLN2, AADAC, POR, PCK2, PLG, HGFAC, FGG, CYP8B1, BAAT, F9, SLC25A47, ASGR1, HPR, C4B, ITIH2, SLC2A2, G6PC1, EHHADH, AKR1C4, CFHR5, RP4-608O15.3,
ALDH2, SERPINA11, FTCD, ACOX2, VTN, HP, TMT1A, HRG, SERPINC1, ITIH3, MST1P2, C4BPA, ORM1, MAOB, INHBC, ASGR2, APOA5, RXRA, F13B, FURIN, AFM, CYP2C8, UROC1, SERPINF2, ABCG8,
HSD17B6, MST1, CYP2C9, HNF4A, MLXIPL, CYP4F12, ALB, HPX, C5, HPD, NR1I2, GAA, ACSM2B, CYP4F2, NAGLU, ENTPD5, SEMA4G, C6, OAF, SERPING1, BOK, VNN1, GCKR, SERPINA1, LDHD
